# CCND3

Organism: Homo sapiens
Source: Enrichr library BioPlex 2017
Set type: proteins that physically interact with the named protein or belong to its complex
Resource: http://bioplex.hms.harvard.edu/

Genes (13):
CDK4, CDKN1C, CDKN2C, RBL2, CDK5, KLK5, STAP1, CDK6, CDKN1B, CDKN1A, CREBBP, CDK1, CDK2
